positive regulation of tongue muscle cell differentiation
Bos taurus, Gene Ontology annotations

Any process that activates or increases the frequency, rate or extent of tongue muscle cell differentiation.

Identifier: GO:2001037
Parent terms: is a positive regulation of skeletal muscle fiber differentiation; is a regulation of tongue muscle cell differentiation
Regulates: positively regulates tongue muscle cell differentiation
Aspect: biological process
Evidence codes: IEA electronic annotation

Genes annotated directly (1):
- CYP26B1 (cytochrome P450 family 26 subfamily B member 1): involved in, IEA
